Therapeutic Target Database, literature-reported target

Drugs by highest clinical status
Terminated: FR-183998 (modulator)
Investigative: Rimeporide (inhibitor)

Function: Involved in pH regulation to eliminate acids generated by active metabolism or to counter adverse environmental conditions. Major proton extruding system driven by the inward sodium ion chemical gradient. Plays an important role in signal transduction.
Target: Sodium/hydrogen exchanger (SLC)
